GCAGGGC
Homo sapiens, miEAA, miRBase Seed family mature

microRNAs (2):
hsa-miR-6836-5p, hsa-miR-6132
